Organism: Homo sapiens
Source: Enrichr library Rare Diseases GeneRIF ARCHS4 Predictions
Set type: genes associated with a disease
Resource: https://www.ncbi.nlm.nih.gov/gene/about-generif

Genes (200):
ABL1, ACTN1, ACTN4, ADAMTS12, ADAMTS2, ADAMTS7, ADGRA2, ADM2, AFAP1, AJUBA, ANGPTL2, ANTXR1, ARHGAP35, ARHGEF17, ARHGEF40, ARSJ, BCAR1, BGN, BMP1, CALD1, CALU, CAVIN1, CCN1, CCN2, CD151,
CD248, CDC42BPB, CDH11, CHPF, CHST3, CKAP4, CLIC4, CLMP, CNOT12, COL11A1, COL12A1, COL16A1, COL18A1, COL1A1, COL1A2, COL27A1, COL5A1, COL5A2, COL6A1, COL6A2, COL6A3, COPZ2, CREB3L1, CRIM1, CRLF1,
CSPG4, CTD-2182N23.1, CTHRC1, CTNND1, CTSK, CYTH3, DAG1, DDR2, DENND2B, DKK3, EDNRA, EFEMP2, EHD2, ELN, EMILIN1, EPB41L2, EVC, EXT1, FBN1, FERMT2, FGF2, FGFR1, FILIP1L, FKBP10, FN1,
FNDC3B, FOXE1, FRMD6, FSTL1, FZD2, GPC1, GPR176, GPX8, HDLBP, HEG1, HMGA2, INHBA, IRS1, ISM1, ITGA11, ITGA2, ITGB1, ITGB5, KANK2, KIRREL1, LAMB1, LAMB2, LAMC1, LMO7, LOX,
LOXL1, LOXL2, LPAR1, LZTS2, MARVELD1, MFGE8, MMP15, MMP2, MRC2, MRGPRF, MXRA8, MYL9, MYO1B, MYOF, NDST1, NFATC4, NFE2L1, NID1, NID2, NOMO1, NOTCH3, NPAS2, NPIPA1, NT5E, NTN4,
NXN, OBSL1, OSMR, P3H1, P3H3, PARVA, PAX8, PCDHGB5, PCOLCE, PDGFRB, PHLDB1, PLEKHG2, PLOD1, PLOD2, POFUT2, PRRX1, PRRX2, PTK7, PTPN14, PTPRK, PXDN, RAB11FIP5, RAB23, RAI14, RCN3,
RHBDF1, RRBP1, SASH1, SCARF2, SEC23A, SELENON, SERPINE2, SERPINH1, SH3BP4, SH3PXD2A, SH3PXD2B, SLC12A4, SLC26A4, SLC39A14, SLC5A5, SMO, SNX33, SPARC, SPATS2L, STC2, SYDE1, SYNJ2, TAGLN, TBX3, TEAD1,
TEAD2, TEAD3, TG, THBS2, THY1, TIMP2, TJP1, TNC, TNFRSF11B, TPM4, TPO, TRAM2, TRIO, TSHR, UACA, UBFD1, VASN, VCL, VEGFC, WNT5B, WWC2, YAP1, ZC3H7B, ZCCHC24, ZNF469

Gene list: Osteochondritis dissecans
